Alzheimer's disease 17
Xenopus tropicalis, Alliance of Genome Resources disease annotations

An Alzheimer's disease that is characterized by an associated with mutations in the gene TREM2.

Identifier: DOID:0110049
Synonyms: AD17; Alzheimer disease 17; Alzheimer disease 17, late onset
Parent terms: is a monogenic disease; is a Alzheimer's disease
Evidence codes: IEA electronic annotation

Associated genes (1):
- trem2 (triggering receptor expressed on myeloid cells 2): implicated via orthology, IEA based on TREM2 (Hsa)
